Gene group: Mrn complex (MRN)
Species: Drosophila melanogaster
Database: FlyBase gene groups
Identifier: FBgg0001923

Members (3):
- nbs (nbs)
- rad50 (rad50)
- mre11 (meiotic recombination 11)
